# heterochromatin boundary formation

Organism: Bos taurus
Source: Gene Ontology annotations
Aspect: biological process
Evidence codes: ISS sequence or structural similarity

A process that forms a boundary that limits the spreading of heterochromatin along a chromosome.

Genes annotated directly (1):
- TRIP12 (thyroid hormone receptor interactor 12): involved in, ISS

Identifier: GO:0033696
Synonyms: regulation of extent of heterochromatin formation
Parent terms: is a heterochromatin organization; part of heterochromatin formation
